Disease: frontometaphyseal dysplasia
Species: Rattus norvegicus
Database: Rat Genome Database disease ontology annotations
Description: An otopalatodigital syndrome spectrum disorder characterized by abnormal ossification and skeletal patterning of the axial and appendicular skeleton, facial dysmorphism, urogenital anomalies, and hearing loss.
Identifier: DOID:0111785
Synonyms: FMD
Parent terms: is a otopalatodigital syndrome spectrum disorder
Child terms with annotated genes: frontometaphyseal dysplasia 1 (1); frontometaphyseal dysplasia 2 (1)
Evidence codes: ISO sequence orthology

Genes annotated directly (2):
- Map3k7 (mitogen activated protein kinase kinase kinase 7): ISO from CTD; ISO PMID:27426733
- Flna (filamin A): ISO from ClinVar PMID:10982489; ISO from CTD PMID:12612583
